NDST4 (Homo sapiens): relations recorded in MSigDB transcription factor motif sets

NDST4 has its expression controlled by ATF3; CUX1; FOXF2; FOXL1; FOXO3; FOXO4; JUN; LHX3; MAZ; MEIS1; MYOD1; MYOG; NFE2L1; NHLH1; NR3C1; ONECUT1; PBX1; PITX2; POU2F1; POU3F1; REPIN1; SOX9; TBP; TCF12; TCF3.
NDST4 has its expression controlled by TEAD1; TFAP4; VSX1; ZEB1.